Disease: bone structure disease
Species: Homo sapiens
Database: Alliance of Genome Resources disease annotations
Description: A bone disease that has material basis in an abnormality in the location or function of the skeletal structure.
Identifier: DOID:0080010
Synonyms: ABNORMAL BONE STRUCTURE
Parent terms: is a bone disease
Child terms with annotated genes: scoliosis (47); bone deterioration disease (31); spondylosis (2); spondylolysis (1); Spinal Curvatures (50)
Evidence codes: IEA electronic annotation

Associated genes (2):
- QRFPR (pyroglutamylated RFamide peptide receptor): implicated via orthology, IEA based on Qrfpr (Mmu)
- POSTN (periostin): implicated via orthology, IEA based on Postn (Mmu)

Further genes annotated to more specific terms (81):
FKBP14, PTK7, RUNX3, HOXA11, ASPN, CCR2, ACAN, FBN2, HOXD11, KIF6, INPPL1, KL, MYH6, TIMP1, NGFR, COL1A2, KATNB1, SLC39A8, TPH1, ELAVL1, TRPV4, SLC26A2, MMP1, SRD5A3, MMP13,
ADAMTS9, COL2A1, HOXD10, GDNF, COL11A1, PTPN11, FLNB, BDNF, MIR155, ADGRG6, FGFR3, PAPPA, NGF, ODAD3, PPP2R3B, KIF7, PRMT5, SLC6A9, ZMYND10, THBS2, BECN1, DNAH10, DPY19L2, SLC10A7, HIF1A,
HOXC10, ADAMTS4, CRK, SSPOP, GSK3B, RIN2, COL10A1, DPY19L2P2, MBTPS1, WWTR1, DPY19L2P1, PAX7, MYH7, YAP1, DHRS3, TBX6, MMP3, ATG7, SELENON, ADAMTS5, NFIX, COL9A3, DNAAF1, DPY19L1, FBN1,
CILP, MAP1LC3A, FOS, ELP1, COL1A1, CLEC3B
